Set: anterograde dendritic transport
Species: Homo sapiens
Database: Harmonizome dataset GO Biological Process Annotations 2025
Link: http://amigo.geneontology.org/amigo/term/GO:0098937
Set type: biological process
Association: gene-biological process associations from curated gene annotations
Measurement: association by literature curation

Genes (8):
KIF17, KIF3B, KIF5A, KIF5B, KIF5C, KIFC2, STAU1, STAU2
